Disease: Kartagener syndrome
Species: Danio rerio
Database: Alliance of Genome Resources disease annotations
Description: A primary ciliary dyskinesia that is characterized by sinusitis, bronchiectasis and situs inversus with dextrocardia resulting from dysfunction of the cilia during embryologic development.
Identifier: DOID:0050144
Synonyms: dextrocardia, bronchiectasis, and sinusitis; immotile cilia syndrome, Kartagener type; Kartagener's syndrome; Kartagener's Triad; Kartageners syndrome; Kartageners triad
Parent terms: is a Respiratory System Abnormalities; is a primary ciliary dyskinesia; is a bronchiectasis; is a dextrocardia
Evidence codes: IEA electronic annotation

Associated genes (22):
- ap1b1 (adaptor related protein complex 1 subunit beta 1): implicated via orthology, IEA based on Ap1b1 (Mmu)
- ccdc39 (coiled-coil domain 39 molecular ruler complex subunit): implicated via orthology, IEA based on Ccdc39 (Mmu)
- ciroz (ciliated left-right organizer protein containing ZP-N domains): implicated via orthology, IEA based on Ciroz (Mmu)
- daw1 (dynein assembly factor with WD repeats 1): implicated via orthology, IEA based on Daw1 (Mmu)
- dnaaf3 (dynein axonemal assembly factor 3): implicated via orthology, IEA based on Dnaaf3 (Mmu)
- dnah5 (dynein, axonemal, heavy chain 5): implicated via orthology, IEA based on DNAH5 (Hsa); IEA based on Dnah5 (Mmu)
- dnah9l (dynein, axonemal, heavy polypeptide 9 like): implicated via orthology, IEA based on Dnah11 (Mmu); IEA based on DNAH11 (Hsa)
- dnai1.1 (dynein, axonemal, intermediate chain 1, paralog 1): implicated via orthology, IEA based on Dnai1 (Mmu); IEA based on DNAI1 (Hsa)
- dnai1.2 (dynein, axonemal, intermediate chain 1, paralog 2): implicated via orthology, IEA based on DNAI1 (Hsa); IEA based on Dnai1 (Mmu)
- dnai2a (dynein, axonemal, intermediate chain 2a): implicated via orthology, IEA based on Dnai2 (Mmu)
- dnai2b (dynein, axonemal, intermediate chain 2b): implicated via orthology, IEA based on Dnai2 (Mmu)
- drc1 (dynein regulatory complex subunit 1 homolog (Chlamydomonas)): implicated via orthology, IEA based on Drc1 (Mmu)
- foxj1a (forkhead box J1a): implicated via orthology, IEA based on Foxj1 (Mmu)
- foxj1b (forkhead box J1b): implicated via orthology, IEA based on Foxj1 (Mmu)
- hbl1 (hexose-binding lectin 1): implicated via orthology, IEA based on MBL2 (Hsa)
- hbl2 (hexose-binding lectin 2): implicated via orthology, IEA based on MBL2 (Hsa)
- hbl4 (hexose-binding lectin 4): implicated via orthology, IEA based on MBL2 (Hsa)
- mbl2 (mannose binding lectin 2): implicated via orthology, IEA based on MBL2 (Hsa)
- odad2 (outer dynein arm docking complex subunit 2): implicated via orthology, IEA based on Odad2 (Mmu)
- odad3 (outer dynein arm docking complex subunit 3): implicated via orthology, IEA based on Odad3 (Mmu)
- si:dkey-233k19.3 (si:dkey-233k19.3): implicated via orthology, IEA based on DNAH11 (Hsa); IEA based on Dnah11 (Mmu)
- slit2 (slit homolog 2 (Drosophila)): implicated via orthology, IEA based on Slit2 (Mmu)
